Organism: Rattus norvegicus
Source: Gene Ontology annotations
Aspect: biological process
Evidence codes: IBA biological aspect of ancestor; IDA direct assay; IEA electronic annotation; IEP expression pattern; IMP mutant phenotype; ISO sequence orthology; ISS sequence or structural similarity; NAS non-traceable author statement; TAS traceable author statement

Genes annotated directly (35):
- Acan (aggrecan): involved in, IEP PMID:20047194
- Acp5 (acid phosphatase 5, tartrate resistant): involved in, IEP PMID:19403161
- Alox15 (arachidonate 15-lipoxygenase): acts upstream of or within, ISO | involved in, ISS
- Atp6v1b1 (ATPase H+ transporting V1 subunit B1): involved in, ISS; IEA; ISO
- Bglap (bone gamma-carboxyglutamate protein): involved in, IEP PMID:3265336
- Bmp6 (bone morphogenetic protein 6): involved in, IDA PMID:16761078
- Cacna1s (calcium voltage-gated channel subunit alpha1 S): involved in, NAS PMID:7479909
- Casr (calcium-sensing receptor): involved in, IMP PMID:15084499
- Col11a1 (collagen type XI alpha 1 chain): involved in, IEP PMID:9822201
- Col1a1 (collagen type I alpha 1 chain): involved in, IEP PMID:14595530
- Col5a2 (collagen type V alpha 2 chain): involved in, IEP PMID:9822201
- Csf1 (colony stimulating factor 1): involved in, IMP PMID:12379742
- Eif2ak3 (eukaryotic translation initiation factor 2 alpha kinase 3): involved in, ISS; IEA; ISO
- Fn1 (fibronectin 1): involved in, TAS PMID:15833739
- Fzd9 (frizzled class receptor 9): involved in, ISS; ISO
- Gpld1 (glycosylphosphatidylinositol specific phospholipase D1): involved in, ISS; ISO
- Grp (gastrin releasing peptide): involved in, IMP PMID:32192106
- Ibsp (integrin-binding sialoprotein): involved in, TAS PMID:11087753; IEA
- Igsf10 (immunoglobulin superfamily, member 10): acts upstream of or within, IDA PMID:14962803
- Mgp (matrix Gla protein): involved in, IEP PMID:9718189
- Mmp13 (matrix metallopeptidase 13): involved in, IEP PMID:15883642
- Mmp14 (matrix metallopeptidase 14): acts upstream of or within, ISO | involved in, IEP PMID:15883642; IEA
- Mmp8 (matrix metallopeptidase 8): involved in, IEP PMID:15052653
- Mmp9 (matrix metallopeptidase 9): involved in, IEP PMID:15883642
- Nog (noggin): involved in, IEP PMID:24611347
- Pth (parathyroid hormone): involved in, TAS PMID:11145578
- Rsad2 (radical S-adenosyl methionine domain containing 2): involved in, IDA PMID:10698968
- Slc34a1 (solute carrier family 34 member 1): involved in, IEP PMID:17310099
- Smad5 (SMAD family member 5): involved in, IEP PMID:11920662
- Sost (sclerostin): acts upstream of or within, ISO | involved in, IEP PMID:15199066; IBA
- Sparc (secreted protein acidic and cysteine rich): involved in, IEP PMID:12365801
- Stc1 (stanniocalcin 1): involved in, IDA PMID:12933688
- Sun1 (Sad1 and UNC84 domain containing 1): involved in, IEP PMID:24036726
- Tmco1 (transmembrane and coiled-coil domains 1): involved in, ISS; IEA; ISO
- Tnfrsf11a (TNF receptor superfamily member 11A): acts upstream of or within, ISO | involved in, IBA

Genes annotated directly: involved in, IEA; ISO (7):
- Sox9 (SRY-box transcription factor 9)
- Ext1 (exostosin glycosyltransferase 1)
- Atp6v0a4 (ATPase H+ transporting V0 subunit a4)
- Mesd (mesoderm development LRP chaperone)
- Adamts12 (ADAM metallopeptidase with thrombospondin type 1 motif, 12)
- Ext2 (exostosin glycosyltransferase 2)
- Dhx36 (DEAH-box helicase 36)

Genes annotated directly: acts upstream of or within, ISO (76):
Mir211, Mir99a, Ihh, Mir877, Cbfb, Mir342, Ahsg, Rassf2, Mir134, Mir15b, Fgf18, Mmp16, Smpd3, Mir34b, Traf6, Mir188, Mir671, Smo, Pth1r, Tmem38b, Mir199a2, Foxc1, Thra, Sp3, Myog,
Ift80, Msx2, Ptn, Mir132, Foxc2, Ankrd11, Gusb, Ccn2, Twist1, Mir27a, Ripply2, Mirlet7b, Dlk1, Mir128-1, Mir30a, Twsg1, Tnfsf11, Mir125b1, Mir191, Mir31, Mir140, Mir130a, Sp1, Comp, Men1,
Mir16-2, Mir193b, Mir34a, Mir183, Mir22, Mir24-1, Mir125b2, Mir125a, Mir370, Mirlet7i, Mir19b2, Rpl38, Mapk8, Mir24-2, Mir128-2, Mir23a, Myf5, Mir20a, Mir23b, Mir296, Bcl2, Fosl2, Mir25, Mir19b1, Col6a1,
Mir34c

Genes annotated directly: involved in, IBA (4):
Runx3, Runx1, Clec11a, Clec3a

Genes annotated directly: involved in, ISO (5):
Col2a1, Enpp1, Pam16, Adamts7, Smad1

Genes annotated directly: involved in, IEA (5):
Gdf2, Tmem119, Fgfr3, Spp1, Dmp1

Shown not to apply (1):
- Minpp1 (multiple inositol-polyphosphate phosphatase 1): involved in, ISO

Further genes annotated to more specific terms (180):
Bmp2, Pikfyve, Cst5, Ache, Snai2, Rspo2, Gabbr1, Nr1i3, Tgfbr3, Chrd, Rhoa, Igfbp3, Il18, Mmp2, Sox8, Cyp24a1, Csgalnact1, Duox2, Gpc3, Zbtb16, Igfbp2, Klf10, Bmp3, Akt1, Penk,
Mef2c, Oxct2a, Hdac5, Scx, Phex, Sbno2, Sh3pxd2b, Map2k6, Axin2, Zfp9, Sirt7, Satb2, Atf4, Mkx, Ptgs2, Gli1, Bmp4, Gpnmb, Col11a2, Fat4, Ror2, Myoc, Tcf7l2, Ccn4, Ebp,
Ankh, Wwtr1, Nf1, Wnt3a, Gja1, Runx2, Mapk14, Fto, Tnn, Galnt3, Ryr1, Igfbp5, Prickle1, Sema4d, Ccl3, Sbds, Rack1, Fgfr2, Arl15, Smad9, Hspg2, Lrp5, Hey1, Lep, Col1a2,
Rogdi, Igf2, Plxnb1, Acvr2a, Pkdcc, Wnt11, Lef1, Dhh, Fkrp, Clec5a, Lgr4, Phospho1, Ctsk, Fhl2, Mir346, Hoxa2, Cyp27b1, Adar, Ccdc154, Id4, Creb3l1, Asgr2, Tmsb4x, Mill1, Git1,
Ercc2, Tp53inp2, Junb, Col13a1, Npr2, Pex7, Bpnt2, Pcp4, Alpl, Gdf5, Lox, Gli2, Map3k7, Ctnnb1, Shox2, Gnas, Inppl1, Epha2, Mef2d, Snai1, Igf1, Col10a1, Fignl1, Sox2, Sfrp1,
Herc1, Limd1, Acvr1, Bmpr2, Bmpr1b, Bmpr1a, Icmt, Fgf9, Asf1a, Wwox, Smad3, Nab1, Pthlh, Ano6, Slc24a3, Twist2, Cthrc1, Tmt1a, Panx3, Esr1, Dchs1, Xylt1, Hdac4, Thbs3, Hira,
Jund, Dchs2, Gdf10, Rps11, Zmpste24, Ptprb, Bmp8a, Snx10, Tek, Mtss1, Nab2, Ccn1, Glis1, Fbxl15, Cbs, Dlx5, Sik3, Aspn, Fgr, Mapk11, Creld2, Smad4, Cer1, Ifitm5, Bmp7,
Shh, Mn1, Adamts17, Nfix, Sp7

GO term: ossification
The formation of bone or of a bony substance, or the conversion of fibrous tissue or of cartilage into bone or a bony substance.
Identifier: GO:0001503
Synonyms: bone biosynthesis; bone formation; osteogenesis
Parent terms: is a multicellular organismal process
Child terms with annotated genes: osteoblast differentiation (125); bone mineralization (66); direct ossification (7); replacement ossification (41); ligamentous ossification (2); intratendonous ossification (1); ossification involved in bone maturation (23); ossification involved in bone remodeling (3)
